STAG3 (Homo sapiens): relations recorded in curated interaction databases

STAG3 interacts with ANLN (BioGRID) [PMID 31586073]; CHMP4B (BioGRID) [PMID 31586073]; CHMP4C (BioGRID) [PMID 31586073]; CIT (BioGRID) [PMID 31586073]; ECT2 (BioGRID) [PMID 31586073]; KIF14 (BioGRID) [PMID 31586073]; KIF20A (BioGRID) [PMID 31586073]; KIF23 (BioGRID) [PMID 31586073]; MAX (BIND) [PMID 12808131]; PRC1 (BioGRID) [PMID 31586073]; SMC1A (BioGRID) [PMID 11483963]; SMC3 (BioGRID) [PMID 11483963, 31010829]; WAPL (BioGRID) [PMID 31010829].
STAG3 is in a complex with RAD21 (IntAct) [PMID 14681455, 24797474, 30479058, 32409525]; RAD21L1 (IntAct) [PMID 14681455, 24797474, 30479058, 32409525]; REC8 (IntAct) [PMID 14681455, 24797474, 30479058, 32409525]; SMC1B (IntAct) [PMID 14681455, 24797474, 30479058, 32409525]; SMC3 (IntAct) [PMID 14681455, 24797474, 30479058, 32409525].